Organism: Mus musculus
Source: Alliance of Genome Resources disease annotations
Evidence codes: IEA electronic annotation

Associated genes (1):
- Mapk1 (mitogen-activated protein kinase 1): marker via orthology, IEA based on MAPK1 (Hsa)

Disease: childhood pilocytic astrocytoma
A pilocytic astrocytoma that occurs during childhood.
Identifier: DOID:6812
Synonyms: pediatric pilocytic astrocytoma
Parent terms: is a pilocytic astrocytoma
